Organism: Homo sapiens
Source: Harmonizome dataset GO Cellular Component Annotations 2015
Set type: cellular component

Genes (42):
SUPT4H1, ELOB, MLLT1, ERCC6, ELL3, NELFA, ELOC, TONSL, TCEA2, SKIC8, ELP4, PEX2, CTR9, CCNT1, ICE1, SUPT5H, BRD4, CDK9, ELL2, ELP1, NELFCD, ELP2, ELL, ZC3H8, ELP3,
AFF4, LEO1, TAF7, CDC73, SNW1, TTF2, NELFE, MMS22L, EAF2, ICE2, NELFB, RTF1, EAF1, AFF1, PAF1, MLLT3, NUFIP1

Gene set: transcription elongation factor complex
Any protein complex that interacts with RNA polymerase II to increase (positive transcription elongation factor) or reduce (negative transcription elongation factor) the rate of transcription elongation. (Gene Ontology, GO_0008023)
Link: http://amigo.geneontology.org/amigo/term/GO:0008023
